Organism: Saccharomyces cerevisiae
Source: YeastEnrichr library GO Biological Process 2018
Set type: genes annotated to a Gene Ontology biological process

Genes (12):
- BAT1 (branched-chain-amino-acid transaminase BAT1)
- ILV5 (ketol-acid reductoisomerase)
- LEU9 (2-isopropylmalate synthase LEU9)
- LEU4 (2-isopropylmalate synthase LEU4)
- ILV6 (acetolactate synthase regulatory subunit)
- BAT2 (branched-chain-amino-acid transaminase BAT2)
- ILV1 (threonine ammonia-lyase ILV1)
- ILV2 (acetolactate synthase catalytic subunit)
- MMF1 (isoleucine biosynthesis protein MMF1)
- LEU2 (3-isopropylmalate dehydrogenase)
- LEU1 (3-isopropylmalate dehydratase LEU1)
- ILV3 (dihydroxy-acid dehydratase ILV3)

Gene set: branched-chain amino acid biosynthetic process (GO:0009082)
